bbsome
Homo sapiens, Harmonizome dataset COMPARTMENTS Text-mining Protein Localization Evidence Scores

A protein complex that associates with the primary cilium and is involved in cilium biogenesis; consists of seven conserved proteins: BBS1, BBS2, BBS4, BBS5, BBS7, BBS8 and BBS9. (Gene Ontology, GO_0034464)

Set type: cellular component
Association: protein-cellular component associations from automated text-mining of biomedical literature
Measurement: association by text-mining

Genes (58):
ARL6, BBS5, BBS1, TTC8, BBS4, BBS2, BBS12, BBS9, LZTFL1, BBS7, BBS10, ULK4, RAB8A, STK36, CEP72, SSTR3, DPCD, NME5, CEP290, MBOAT7, SMO, NME7, CEP131, CILK1, IFT27,
KIF27, CELSR2, VIPR2, AK7, WDR19, SSX2IP, RAB23, MKKS, IFT20, PKD2, MCHR1, ARF4, CNGB1, KIF3B, KIF17, PKD1, ROS1, PDCL, CA6, GLI2, MC4R, KIF3A, COA8, RHO, DNAH12,
DNAH14, DNAH5, DYNC1H1, CNTLN, HDAC6, LEPR, PTCH1, DNAH9
